# L-proline catabolic process

Organism: Rattus norvegicus
Source: Gene Ontology annotations
Aspect: biological process
Evidence codes: IBA biological aspect of ancestor; IEA electronic annotation; ISO sequence orthology

The chemical reactions and pathways resulting in the breakdown of L-proline.

Genes annotated directly (4):
- Prodh2 (proline dehydrogenase 2): involved in, IEA
- Dao (D-amino-acid oxidase): involved in, IBA; IEA; ISO
- Prodh1 (proline dehydrogenase 1): involved in, IEA; IBA; ISO
- Aldh4a1 (aldehyde dehydrogenase 4 family, member A1): involved in, IEA; ISO

Identifier: GO:0006562
Synonyms: proline breakdown; proline catabolism; proline degradation
Parent terms: is a L-proline metabolic process; is a amino acid catabolic process; is a proteinogenic amino acid catabolic process
